Organism: Mus musculus
Source: Mouse Genome Informatics, Mammalian Phenotype annotations of single-gene genotypes

Genes whose perturbation gives this phenotype (2):
- Agrp (agouti related neuropeptide): Agrp<tm2(HBEGF)Rpa>/Agrp<tm2(HBEGF)Rpa> PMID:16254186
- Chrm5 (cholinergic receptor, muscarinic 5): Chrm5<tm1Yeo>/Chrm5<tm1Yeo> PMID:11900778

Phenotype: hyperdipsia
intense thirst that is relatively temporary
Identifier: MP:0005111
Parent terms: is a abnormal drinking behavior
